# erythrocyte maturation

Organism: Canis lupus familiaris
Source: Gene Ontology annotations
Aspect: biological process
Evidence codes: IEA electronic annotation

A developmental process, independent of morphogenetic (shape) change, that is required for an erythrocyte to attain its fully functional state.

Genes annotated directly: involved in, IEA (4):
- G6PD (glucose-6-phosphate dehydrogenase)
- EPO (erythropoietin)
- ZBTB7A (zinc finger and BTB domain containing 7A)
- NEMP1 (nuclear envelope integral membrane protein 1)

Identifier: GO:0043249
Synonyms: RBC maturation; red blood cell maturation
Parent terms: is a cell maturation; part of erythrocyte development
Child terms with annotated genes: enucleate erythrocyte maturation (1)
